# MP_ABNORMAL_OSTEOCYTE_NUMBER

Organism: Mus musculus
Source: MSigDB 2026.2.Mm, Mammalian Phenotype Ontology

deviation from the average number of mature osteoblasts that have become embedded in the bone matrix (osteoid) in small cavities called lacunae and that extend cytoplasmic (dendritic) processes away from the cell body toward other osteocytes and neighboring cells in small channels called canaliculi

Members (7):
- Naca (nascent polypeptide-associated complex alpha polypeptide)
- Sost (sclerostin)
- Col1a2 (collagen, type I, alpha 2)
- Ifngr1 (interferon gamma receptor 1)
- Notch3 (notch 3)
- Klf10 (Kruppel-like transcription factor 10)
- Suco (SUN domain containing ossification factor)

Exact source: MP:0030481
